Regulator (lncRNA or gene): SSTR5-AS1 (SSTR5 antisense RNA 1)
Species: Homo sapiens
Database: LncTarD

Positively regulated targets (2):
- NONO (non-POU domain containing octamer binding): Gallbladder cancer, interact with protein, apoptosis process(-);chemoresistance(+); PMID 31810606
- SSTR5 (somatostatin receptor 5): Laryngeal squamous cell carcinoma, histone modification, cell proliferation(+);cell invasion(+);cell metastasis(+); PMID 31196171
